Pathway: Glycogenosis, Type VII. Tarui Disease
Species: Homo sapiens
Database: SMPDB, Enrichment Map gene sets
Identifier: SMP0120815

Genes (13):
ENO1, HK2, SLC2A2, TPI1, GPI, GALM, PKLR, PGAM2, GAPDH, ALDOA, G6PC1, PFKM, PGAM1
